# LINC01099

Organism: Homo sapiens
Source: Enrichr library lncHUB lncRNA Co-Expression
Set type: genes whose expression correlates most with the named gene across public RNA-seq samples
Resource: https://amp.pharm.mssm.edu/lnchub/

Genes (100):
MATN3, C7, DEPP1, PRSS1, CUZD1, CEL, KCNMB2, CELA3B, KCNK16, CASR, TGFBR2, OVCH2, SLC30A8, BSX, INS-IGF2, KCNJ1, CELA2A, SSTR3, AMY2A, KLK1, CPA2, CELA2B, CTRL, SLC25A30, CIROZ,
GPR119, FXYD6-FXYD2, FFAR1, UXS1, MTUS2, SYT16, ADAMTSL2, CLPS, ABCC8, EMX1, CCDC28B, SLC9B2, GLP2R, FGF14, GCG, IL1R1, CTSK, OR5AS1, AMY2B, TMEM119, SYCN, RRAGD, SERPINI2, FNIP2, NAGLU,
LAMB1, SCN7A, TMED6, SGPP1, SHISAL2B, PRSS2, CTRB1, TSPAN33, ASB9, MMP19, CASP9, SCGN, PNLIPRP1, CTRB2, TMEM52B, CTRC, DEFB1, ERO1B, LAMA2, SLC16A7, OLR1, SMPD1, SVEP1, ITGBL1, CFTR,
GAD2, SLC7A7, PFKFB2, HEYL, NEUROD1, SCG5, MBOAT4, IGFBP7, PLA2G1B, CFC1B, TTR, LRRC32, IAPP, GIPR, G6PC2, CELA3A, FXYD2, GP2, PAX6, PAPPA2, GJD2, CRISPLD2, INS, PNLIP, CPA1
